GO term: intracellular signaling cassette
Species: Sus scrofa
Database: Gene Ontology annotations
Description: An intracellular signaling module that is part of larger signaling pathways that can be initiated either intracellularly or by cell surface receptors. Intracellular signaling cassettes are discrete signaling units that are often shared by multiple signaling pathways.
Identifier: GO:0141124
Synonyms: intracellular signaling cascade; intracellular signaling module
Parent terms: is a intracellular signal transduction
Child terms with annotated genes: MAPK cascade (89); canonical NF-kappaB signal transduction (24); small GTPase-mediated signal transduction (176); calcium-mediated signaling (89); nitric oxide-cGMP-mediated signaling (5); non-canonical NF-kappaB signal transduction (13); phosphatidylinositol 3-kinase/protein kinase B signal transduction (28); SMAD protein signal transduction (12); integrated stress response signaling (13); cAMP/PKA signal transduction (10); phospholipase C/protein kinase C signal transduction (2)
Aspect: biological process
Further genes annotated only to more specific terms: 432
Evidence codes: IEA electronic annotation

Genes annotated directly (2):
- NFKB2 (nuclear factor kappa B subunit 2): involved in, IEA
- TRAF6 (TNF receptor associated factor 6): involved in, IEA
